Cell type: Hippocampus cell, Hippocampus
Species: Mus musculus
Database: CellMarker 2.0
Papers: A spatially resolved brain region- and cell type-specific isoform atlas of the postnatal mouse brain. Nature communications 2021 (PMID 33469025)
Tissue: Hippocampus
Condition: normal

Marker genes (4):
- Bhlhe22 (basic helix-loop-helix family, member e22): experiment (PMID 33469025)
- Reln (reelin): experiment (PMID 33469025)
- Neurod6 (neurogenic differentiation 6): experiment (PMID 33469025)
- Sostdc1 (sclerostin domain containing 1): experiment (PMID 33469025)
